Gene list: aco1
Organism: Homo sapiens
Source: Harmonizome dataset GeneRIF Biological Term Annotations
Set type: biological term
Association: gene-biological term associations from literature-supported statements describing functions of genes
Measurement: association by literature curation
aconitase 1, soluble. The protein encoded by this gene is a bifunctional, cytosolic protein that functions as an essential enzyme in the TCA cycle and interacts with mRNA to control the levels of iron inside cells. When cellular iron levels are high, this protein binds to a 4Fe-4S cluster and functions as an aconitase. Aconitases are iron-sulfur proteins that function to catalyze the conversion of citrate to isocitrate. When cellular iron levels are low, the protein binds to iron-responsive elements (IREs), which are stem-loop structures found in the 5' UTR of ferritin mRNA, and in the 3' UTR of transferrin receptor mRNA. When the protein binds to IRE, it results in repression of translation of ferritin mRNA, and inhibition of degradation of the otherwise rapidly degraded transferrin receptor mRNA. The encoded protein has been identified as a moonlighting protein based on its ability to perform mechanistically distinct functions. Alternative splicing results in multiple transcript variants [provided by RefSeq, Jan 2014] (NCBI Entrez Gene Database, 48)

Genes (4):
IFNW1, TFR2, TF, ACO1
